TBX5 (Homo sapiens): relations recorded in curated interaction databases

TBX5 interacts with ACACA (BioGRID) [PMID 35182466]; ADNP (BioGRID) [PMID 35182466]; ALDH3A2 (BioGRID) [PMID 35182466]; ANAPC7 (BioGRID) [PMID 35182466]; ARID3A (BioGRID) [PMID 35182466]; ATAD3B (BioGRID) [PMID 35182466]; ATP5F1A (BioGRID) [PMID 35182466]; BAIAP2 (IntAct/BioGRID) [PMID 32296183, 35182466]; BAZ2B (BioGRID) [PMID 35182466]; BPTF (BioGRID) [PMID 35182466]; BRD2 (BioGRID) [PMID 35182466]; CCAR1 (BioGRID) [PMID 35182466]; CDC27 (BioGRID) [PMID 35182466]; CDC42BPA (BioGRID) [PMID 35182466]; CDC5L (BioGRID) [PMID 35182466]; CHD4 (BioGRID) [PMID 35182466]; CHMP4A (BioGRID) [PMID 35182466]; CHMP4B (BioGRID) [PMID 35182466]; CHMP5 (BioGRID) [PMID 35182466]; CHMP6 (BioGRID) [PMID 35182466]; CHTOP (BioGRID) [PMID 35182466]; CIT (BioGRID) [PMID 31586073]; COP1 (BioGRID) [PMID 35182466]; CTDSPL2 (BioGRID) [PMID 35182466]; CTNNB1 (IntAct) [PMID 23245941].
TBX5 interacts with DDX5 (BioGRID) [PMID 35182466]; DMAP1 (BioGRID) [PMID 35182466]; DNAJA2 (BioGRID) [PMID 35182466]; DNAJA3 (BioGRID) [PMID 35182466]; EFTUD2 (BioGRID) [PMID 35182466]; EWSR1 (BioGRID) [PMID 35182466]; FBXO25 (BioGRID) [PMID 25725482]; FXR2 (BioGRID) [PMID 35182466]; GATA4 (BioGRID/HPRD) [PMID 12845333, 35182466]; GATA6 (BioGRID) [PMID 35182466]; GATAD2A (BioGRID) [PMID 35182466]; GATAD2B (BioGRID) [PMID 35182466]; GNL3L (BioGRID) [PMID 35182466]; GTF2F1 (BioGRID) [PMID 35182466]; H2AC21 (BioGRID) [PMID 35182466]; H4C1 (BioGRID) [PMID 35182466]; H4C11 (BioGRID) [PMID 35182466]; H4C12 (BioGRID) [PMID 35182466]; H4C13 (BioGRID) [PMID 35182466]; H4C14 (BioGRID) [PMID 35182466]; H4C15 (BioGRID) [PMID 35182466]; H4C16 (BioGRID) [PMID 35182466]; H4C2 (BioGRID) [PMID 35182466]; H4C3 (BioGRID) [PMID 35182466]; H4C4 (BioGRID) [PMID 35182466].
TBX5 interacts with H4C5 (BioGRID) [PMID 35182466]; H4C6 (BioGRID) [PMID 35182466]; H4C8 (BioGRID) [PMID 35182466]; H4C9 (BioGRID) [PMID 35182466]; HCFC1 (BioGRID) [PMID 35182466]; HMGN4 (BioGRID) [PMID 35182466]; HNRNPF (BioGRID) [PMID 35182466]; HNRNPH1 (BioGRID) [PMID 35182466]; HNRNPM (BioGRID) [PMID 35182466]; HOXA3 (BioGRID) [PMID 35182466]; HOXA5 (BioGRID) [PMID 35182466]; HSPA1A (BioGRID) [PMID 35182466]; HSPA1B (BioGRID) [PMID 35182466]; HSPA6 (BioGRID) [PMID 35182466]; HSPA7 (BioGRID) [PMID 35182466]; HSPA8 (BioGRID) [PMID 35182466]; ING3 (BioGRID) [PMID 35182466]; KAT5 (BioGRID) [PMID 15591049]; KDM1A (BioGRID) [PMID 35182466]; KDM6A (BioGRID) [PMID 22192413]; KIF20B (BioGRID) [PMID 35182466]; KPNA2 (BioGRID) [PMID 35182466]; LIMD2 (BioGRID) [PMID 35182466]; MAB21L2 (BioGRID) [PMID 35182466]; MAP7D1 (BioGRID) [PMID 35182466].
TBX5 interacts with MAP7D3 (BioGRID) [PMID 35182466]; MAZ (BioGRID) [PMID 35182466]; MED1 (BioGRID) [PMID 35182466]; MED31 (BioGRID) [PMID 35182466]; MEIS1 (BioGRID) [PMID 35182466]; MEIS2 (BioGRID) [PMID 35182466]; MLF2 (BioGRID) [PMID 35182466]; MORC3 (BioGRID) [PMID 35182466]; MPND (BioGRID) [PMID 35182466]; MSL2 (BioGRID) [PMID 35182466]; MTA2 (BioGRID) [PMID 35182466]; MTF2 (BioGRID) [PMID 35182466]; MTREX (BioGRID) [PMID 35182466]; NKX2-5 (IntAct/BioGRID/HPRD) [PMID 11431700, 12845333]; NUP35 (BioGRID) [PMID 35182466]; NUP58 (BioGRID) [PMID 35182466]; NUP62 (BioGRID) [PMID 35182466]; NUP88 (BioGRID) [PMID 35182466]; NUP98 (BioGRID) [PMID 35182466]; OSBPL8 (BioGRID) [PMID 35182466]; PBX1 (BioGRID) [PMID 35182466]; PBX2 (BioGRID) [PMID 35182466]; PBX3 (BioGRID) [PMID 35182466]; PCBP1 (BioGRID) [PMID 35182466]; PCBP2 (BioGRID) [PMID 35182466].
TBX5 interacts with PHC2 (BioGRID) [PMID 35182466]; PKNOX1 (BioGRID) [PMID 35182466]; PLK1 (BioGRID) [PMID 35182466]; POLDIP3 (BioGRID) [PMID 35182466]; POLR2H (BioGRID) [PMID 35182466]; PPIL1 (BioGRID) [PMID 35182466]; PRPF6 (BioGRID) [PMID 35182466]; PSMA4 (BioGRID) [PMID 35182466]; PSMB5 (BioGRID) [PMID 35182466]; PSMC5 (BioGRID) [PMID 35182466]; PSMD11 (BioGRID) [PMID 35182466]; PSMD3 (BioGRID) [PMID 35182466]; PUM2 (BioGRID) [PMID 35182466]; PYCR1 (BioGRID) [PMID 35182466]; RAB3IP (BioGRID) [PMID 35182466]; RAE1 (BioGRID) [PMID 35182466]; RANBP2 (BioGRID) [PMID 35182466]; RBM14 (BioGRID) [PMID 35182466]; RBM15 (BioGRID) [PMID 35182466]; RBPJ (BioGRID) [PMID 35182466]; RCBTB1 (BioGRID) [PMID 35182466]; RCOR1 (BioGRID) [PMID 35182466]; REPIN1 (BioGRID) [PMID 35182466]; RNF2 (BioGRID) [PMID 35182466]; RPS11 (BioGRID) [PMID 35182466].
TBX5 interacts with RPS19BP1 (BioGRID) [PMID 35182466]; RPS23 (BioGRID) [PMID 35182466]; RRP1B (BioGRID) [PMID 35182466]; RTRAF (BioGRID) [PMID 35182466]; RUNX1T1 (BioGRID) [PMID 35182466]; SALL2 (BioGRID) [PMID 35182466]; SCML2 (BioGRID) [PMID 35182466]; SENP1 (BioGRID) [PMID 35182466]; SIN3A (BioGRID) [PMID 35182466]; SLC25A5 (BioGRID) [PMID 35182466]; SMARCA1 (BioGRID) [PMID 35182466]; SMARCA4 (BioGRID) [PMID 22192413, 35182466]; SMARCA5 (BioGRID) [PMID 35182466]; SMARCC2 (BioGRID) [PMID 35182466]; SNRPA1 (BioGRID) [PMID 35182466]; SNRPE (BioGRID) [PMID 35182466]; SNRPG (BioGRID) [PMID 35182466]; TAB2 (BioGRID) [PMID 35182466]; TBX21 (BioGRID) [PMID 35182466]; TCEA1 (BioGRID) [PMID 35182466]; TMPO (BioGRID) [PMID 35182466]; TNFSF4 (IntAct) [PMID 33179750]; TP53 (BioGRID) [PMID 35182466]; TRAF7 (BioGRID) [PMID 35182466]; TRIM28 (BioGRID) [PMID 35182466].
TBX5 interacts with TRIM33 (BioGRID) [PMID 35182466]; TUBB (BioGRID) [PMID 35182466]; TUBB4B (BioGRID) [PMID 35182466]; UTP14C (BioGRID) [PMID 35182466]; VAPA (BioGRID) [PMID 35182466]; VAPB (BioGRID) [PMID 35182466]; VDAC1 (BioGRID) [PMID 35182466]; YAP1 (IntAct) [PMID 23245941]; ZBTB33 (BioGRID) [PMID 35182466]; ZMYM2 (BioGRID) [PMID 35182466]; ZMYM3 (BioGRID) [PMID 35182466]; ZMYM4 (BioGRID) [PMID 35182466]; ZMYND10 (IntAct/BioGRID) [PMID 32296183]; ZNF24 (BioGRID) [PMID 35182466].
TBX5 is in a complex with CTNNB1 (CORUM) [PMID 23245941]; EP300 (CORUM) [PMID 16332960]; KAT2B (CORUM) [PMID 16332960]; WWTR1 (CORUM) [PMID 16332960]; YAP1 (CORUM) [PMID 23245941].